Organism: Xenopus laevis
Source: Gene Ontology annotations
Aspect: biological process
Evidence codes: ISS sequence or structural similarity

Genes annotated directly (2):
- gtf2b.L (general transcription factor 2B L homeolog): acts upstream of or within, ISS
- foxo1.L (forkhead box O1 L homeolog): acts upstream of or within, ISS PMID:22510882

Further genes annotated to more specific terms (5):
atat1.S, bag6.L, bag6.S, naa20.S, naa50.S

GO term: protein acetylation
The addition of an acetyl group to a protein amino acid. An acetyl group is CH3CO-, derived from acetic [ethanoic] acid.
Identifier: GO:0006473
Synonyms: protein amino acid acetylation
Parent terms: is a protein acylation
Child terms with annotated genes: N-terminal protein amino acid acetylation (2); internal protein amino acid acetylation (3); peptidyl-lysine acetylation (3)
